Organism: Rattus norvegicus
Source: Gene Ontology annotations
Aspect: biological process
Evidence codes: IDA direct assay; IMP mutant phenotype

Genes annotated directly (2):
- Ncoa3 (nuclear receptor coactivator 3): involved in, IMP PMID:16179382
- Ube2i (ubiquitin-conjugating enzyme E2I): involved in, IDA PMID:11812797

Further genes annotated to more specific terms (24):
Ar, Bdnf, Foxa1, Fshr, Hdac1, Hdac2, Hdac6, Kmt2d, Lmo1, Lmo3, Med1, Ncoa2, Nr3c1, Ntrk2, Pagr1, Pak1, Parp1, Ppp5c, Psmc3ip, Skp2, Srarp, Taf1, Thap11, Wbp2

GO term: positive regulation of intracellular steroid hormone receptor signaling pathway
Any process that activates or increases the frequency, rate or extent of the activity of any intracellular steroid hormone receptor signaling pathway.
Identifier: GO:0033145
Parent terms: is a regulation of intracellular steroid hormone receptor signaling pathway; is a positive regulation of intracellular signal transduction
Regulates: positively regulates nuclear receptor-mediated steroid hormone signaling pathway
Child terms with annotated genes: positive regulation of intracellular estrogen receptor signaling pathway (14); positive regulation of androgen receptor signaling pathway (2); positive regulation of nuclear receptor-mediated glucocorticoid signaling pathway (8)
